Microphthalmia-retinitis pigmentosa-foveoschisis-optic disc drusen syndrome
Homo sapiens, Orphanet rare diseases and associated genes

Microphthalmia-retinitis pigmentosa-foveoschisis-optic disc drusen syndrome is a rare, genetic, non-syndromic developmental defect of the eye disorder characterized by the association of posterior microphthalmia, retinal dystrophy compatible with retinitis pigmentosa, localized foveal schisis and optic disc drusen. Patients present high hyperopia, usually adult-onset progressive nyctalopia and reduced visual acuity, and, on occasion, acute-angle glaucoma.

Identifier: ORPHA:251279
Parent terms: is a Syndromic microphthalmia-anophthalmia-coloboma; is a Rare disorder with progressive generalized retinal disorder as a major feature

Associated genes (1):
- MFRP (membrane frizzled-related protein): disease-causing germline mutation(s) (loss of function), PMID:17167404
